Organism: Mus musculus
Source: Mouse Genome Informatics, Mammalian Phenotype annotations of single-gene genotypes
Further genes annotated only to more specific terms: 301

Genes whose perturbation gives this phenotype (80):
- Acvrl1 (activin A receptor, type II-like 1): Acvrl1<tm1Enl>/Acvrl1<tm1Enl> PMID:10716993; Acvrl1<tm1Dyl>/Acvrl1<tm1Dyl> PMID:11062473
- Adgra2 (adhesion G protein-coupled receptor A2): Adgra2<tm1Cjku>/Adgra2<tm1Cjku> PMID:21071672; Adgra2<tm1.1Vlcg>/Adgra2<tm1.1Vlcg> PMID:21282641
- Ager (advanced glycosylation end product-specific receptor): Ager<tm1.1Hyam>/Ager<tm1.1Hyam> PMID:16873687
- Amot (angiomotin): Amot<tm1Bhr>/Amot<tm1Bhr> PMID:17699752; Amot<tm1Bhr>/Y PMID:17699752
- Angpt2 (angiopoietin 2): Angpt2<tm2(Angpt1)Gdy>/Angpt2<tm2(Angpt1)Gdy> PMID:12361603
- Anxa2 (annexin A2): Anxa2<tm1Kah>/Anxa2<tm1Kah> PMID:14702107
- Apela (apelin receptor early endogenous ligand): Apela<tm1.2Brre>/Apela<tm1.2Brre> PMID:28663440
- Arap3 (ArfGAP with RhoGAP domain, ankyrin repeat and PH domain 3): Arap3<tm1.2Sve>/Arap3<tm1.2Sve> PMID:20978237; Arap3<tm1.2Sve>/Arap3<+> PMID:20978237
- Arid2 (AT-rich interaction domain 2): Arid2<tm1a(EUCOMM)Wtsi>/Arid2<tm1a(EUCOMM)Wtsi> PMID:25299188
- Arnt (aryl hydrocarbon receptor nuclear translocator): Arnt<tm1Mcs>/Arnt<tm1Mcs> PMID:9121557
- Birc6 (baculoviral IAP repeat-containing 6): Birc6<tm1Nai>/Birc6<tm1Nai> PMID:15300255
- Bmp4 (bone morphogenetic protein 4): Bmp4<tm2Blh>/Bmp4<+> PMID:16100039
- Ccm2 (cerebral cavernous malformation 2): Ccm2<tm1Sbn>/Ccm2<tm1Sbn> PMID:21596842
- Ccn2 (cellular communication network factor 2): Ccn2<tm1Mga>/Ccn2<tm1Mga> PMID:19131512
- Cdc42ep1 (CDC42 effector protein 1): Cdc42ep1<tm1Yxz>/Cdc42ep1<tm1Yxz> PMID:24451259
- Cdh5 (cadherin 5): Cdh5<tm1.1Pec>/Cdh5<tm1.1Pec> PMID:10428027; Cdh5<tm1Pec>/Cdh5<tm1Pec> PMID:10428027; Cdh5<tm2Pec>/Cdh5<tm2Pec> PMID:10428027
- Cep20 (centrosomal protein 20): Cep20<tm1.1(KOMP)Vlcg>/Cep20<tm1.1(KOMP)Vlcg> PMID:33686659
- Clic4 (chloride intracellular channel 4): Clic4<tm1Jce>/Clic4<tm1Jce> PMID:19197003
- Cxcl12 (C-X-C motif chemokine ligand 12): Cxcl12<tm1Tng>/Cxcl12<tm1Tng> PMID:9634237
- Cxcr4 (C-X-C motif chemokine receptor 4): Cxcr4<tm1Tng>/Cxcr4<tm1Tng> PMID:9634237
- Dicer1 (dicer 1, ribonuclease type III): Dicer1<tm1Gz>/Dicer1<tm1Gz> PMID:15613470; Dicer1<Gt(RRF266)Byg>/Dicer1<Gt(RRF266)Byg> PMID:17613256
- Efnb2 (ephrin B2): Efnb2<tm1And>/Efnb2<tm1And> PMID:9630219; Efnb2<tm1And>/Efnb2<tm1And> PMID:11880349; Efnb2<tm1.1Henk>/Efnb2<tm1.1Henk> PMID:15223333; 1 more
- Eogt (EGF domain specific O-linked N-acetylglucosamine transferase): Eogt<tm1.2Okaj>/Eogt<tm1.2Okaj> PMID:28395734
- Epas1 (endothelial PAS domain protein 1): Epas1<tm1Pec>/Epas1<tm1Pec> PMID:12053176; Epas1<tm1Fong>/Epas1<tm1Fong> PMID:10880563
- Epha2 (Eph receptor A2): Epha2<tm1Jrui>/Epha2<tm1Jrui> PMID:15054110
- Ephb4 (Eph receptor B4): Ephb4<tm1And>/Ephb4<tm1And> PMID:10518221
- Flna (filamin, alpha): Flna<tm1.2Caw>/Y PMID:17172441
- Flnb (filamin, beta): Flnb<Gt(BGB085)Byg>/Flnb<Gt(BGB085)Byg> PMID:17360453
- Folh1 (folate hydrolase 1): Folh1<tm1Nle>/Folh1<tm1Nle> PMID:16809768
- Gna13 (guanine nucleotide binding protein, alpha 13): Gna13<tm1Soff>/Gna13<tm1Soff> PMID:8999798
- Gpr4 (G protein-coupled receptor 4): Gpr4<tm1Witt>/Gpr4<tm1Witt> PMID:17145776
- Hif1a (hypoxia inducible factor 1, alpha subunit): Hif1a<tm1Pec>/Hif1a<tm1Pec> PMID:14659802
- Itgb8 (integrin beta 8): Itgb8<tm1Lfr>/Itgb8<tm1Lfr> PMID:12050137
- Kctd10 (potassium channel tetramerisation domain containing 10): Kctd10<tm1.2Zji>/Kctd10<tm1.2Zji> PMID:25401743
- Klf15 (Kruppel-like transcription factor 15): Klf15<tm1Jain>/Klf15<tm1Jain> PMID:20375365
- Map2k1 (mitogen-activated protein kinase kinase 1): Map2k1<Gt(ROSABetageo)J2Chrn>/Map2k1<Gt(ROSABetageo)J2Chrn> PMID:10209122
- Mapk14 (mitogen-activated protein kinase 14): Mapk14<tm1Mms>/Mapk14<tm1Mms> PMID:10973481
- Mapk7 (mitogen-activated protein kinase 7): Mapk7<tm1Jsca>/Mapk7<tm1Jsca> PMID:14675480
- Meis1 (Meis homeobox 1): Meis1<tm1Ngc>/Meis1<tm1Ngc> PMID:14713950
- Mib1 (MIB E3 ubiquitin protein ligase 1): Mib1<tm1Kong>/Mib1<tm1Kong> PMID:16000382
- Mmp2 (matrix metallopeptidase 2): Mmp2<tm1Ito>/Mmp2<tm1Ito> PMID:14551157
- Mmp9 (matrix metallopeptidase 9): Mmp9<tm1Tvu>/Mmp9<tm1Tvu> PMID:14670843; Mmp9<tm1Tvu>/Mmp9<tm1Tvu> PMID:14551157
- Mpi (mannose phosphate isomerase): Mpi<Gt(OST90588)Lex>/Mpi<Gt(OST90588)Lex> PMID:16339137
- Myb (Myb proto-oncogene, transcription factor): Myb<tm1Ssp>/Myb<tm1Ssp> PMID:10943840
- Myc (Myc proto-oncogene, bHLH transcription factor): Myc<tm1Jlc>/Myc<tm1Jlc> PMID:12368264
- Mycn (Mycn proto-oncogene, bHLH transcription factor): Mycn<tm1Nagy>/Mycn<tm2.1Nagy> PMID:9635194
- Ncf1 (neutrophil cytosolic factor 1): Ncf1<tm1Shl>/Ncf1<tm1Shl> PMID:18779779
- Nos3 (nitric oxide synthase 3, endothelial cell): Nos3<tm1Unc>/Nos3<tm1Unc> PMID:15016731
- Ovol2 (ovo like zinc finger 2): Ovol2<tm1Sito>/Ovol2<tm1Sito> PMID:17573777
- Pdgfrb (platelet derived growth factor receptor, beta polypeptide): Pdgfrb<tm1Sor>/Pdgfrb<tm1Sor> PMID:16690964
- Pfkm (phosphofructokinase, muscle): Pfkm<tm1Fbos>/Pfkm<tm1Fbos> PMID:19696889
- Pgf (placental growth factor): Pgf<tm1Pec>/Pgf<tm1Pec> PMID:11329059
- Pik3ca (phosphatidylinositol-4,5-bisphosphate 3-kinase catalytic subunit alpha): Pik3ca<tm1Bvan>/Pik3ca<+> PMID:18449193
- Plekhg5 (pleckstrin homology and RhoGEF domain containing G5): Plekhg5<tm1.1Jbar>/Plekhg5<tm1.1Jbar> PMID:18757825
- Ppp3r1 (protein phosphatase 3, regulatory subunit B, alpha isoform (calcineurin B, type I)): Ppp3r1<tm1Grc>/Ppp3r1<tm1Grc> PMID:11439183; Ppp3r1<tm2.1Grc>/Ppp3r1<tm2.1Grc> PMID:15030770
- Prdm6 (PR domain containing 6): Prdm6<tm1.2Jrld>/Prdm6<tm1.2Jrld> PMID:24278461
- Psen1 (presenilin 1): Psen1<tm1Hko>/Psen1<tm1Hko> PMID:12834865
- Pth (parathyroid hormone): Pth<tm1Dgo>/Pth<tm1Dgo> PMID:11994406
- Qki (quaking, KH domain containing RNA binding): Qki<qk-k2>/Qki<qk-k2> PMID:16470614; Qki<qk-l1>/Qki<qk-l1> PMID:16470614
- Reck (reversion-inducing-cysteine-rich protein with kazal motifs): Reck<tm1Ito>/Reck<tm1Ito> PMID:11747814
- Robo4 (roundabout guidance receptor 4): Robo4<tm1Kzh>/Robo4<tm1Kzh> PMID:18345009
- Rspo3 (R-spondin 3): Rspo3<tm1.1Arte>/Rspo3<tm1.1Arte> PMID:18842812
- Runx1 (runt related transcription factor 1): Runx1<tm1Sata>/Runx1<tm1Sata> PMID:10943840
- Serpinf1 (serine (or cysteine) peptidase inhibitor, clade F, member 1): Serpinf1<tm1Sjwi>/Serpinf1<tm1Sjwi> PMID:18602915
- Sharpin (SHANK-associated RH domain interacting protein): Sharpin<cpdm>/Sharpin<cpdm> PMID:8362989
- Strap (serine/threonine kinase receptor associated protein): Strap<Gt(ROSA)71Sor>/Strap<Gt(ROSA)71Sor> PMID:14981515
- Tdg (thymine DNA glycosylase): Tdg<tm1.1Abc>/Tdg<tm1.1Abc> PMID:21722948
- Tek (TEK receptor tyrosine kinase): Tek<tm1Sato>/Tek<tm1Sato> PMID:7596437; Tek<tm1Sato>/Tek<tm1Sato> PMID:9683559
- Terc (telomerase RNA component): Terc<tm1Rdp>/Terc<tm1Rdp> PMID:11809709
- Tgfbr1 (transforming growth factor, beta receptor I): Tgfbr1<tm1Karl>/Tgfbr1<tm1Karl> PMID:11285230
- Thbs2 (thrombospondin 2): Thbs2<tm1Bst>/Thbs2<tm1Bst> PMID:11387198
- Ttn (titin): Ttn<shru>/Ttn<shru> PMID:15136139
- Ubp1 (upstream binding protein 1): Ubp1<tm1Jmc>/Ubp1<tm1Jmc> PMID:15282311
- Ubr5 (ubiquitin protein ligase E3 component n-recognin 5): Ubr5<tm1Ckww>/Ubr5<tm1Ckww> PMID:15282321
- Vav3 (vav guanine nucleotide exchange factor 3): Vav3<tm1Xrb>/Vav3<tm1Xrb> PMID:16767097
- Vezf1 (vascular endothelial zinc finger 1): Vezf1<tm1Stmn>/Vezf1<tm1Stmn> PMID:15882861
- Vim (vimentin): Vim<tm2Cba>/Vim<tm2Cba> PMID:10712381
- Wasf2 (WASP family, member 2): Wasf2<tm1Tta>/Wasf2<tm1Tta> PMID:12879075
- Wnk1 (WNK lysine deficient protein kinase 1): Wnk1<Gt(OST38262)Lex>/Wnk1<Gt(OST38262)Lex> PMID:19644017
- Zfp36l1 (zinc finger protein 36, C3H type-like 1): Zfp36l1<tm1Seb>/Zfp36l1<tm1Seb> PMID:17013884

Phenotype: abnormal angiogenesis
aberrant process of blood vessel formation and the subsequent remodeling process; does not refer to the initial establishment of the vascular network
Identifier: MP:0000260
Synonyms: angiogenesis abnormalities
Parent terms: is a abnormal vascular development
Child terms with annotated genes: abnormal vascular branching morphogenesis (33); abnormal artery development (139); abnormal vein development (73); abnormal physiological neovascularization (24); increased angiogenesis (28); decreased angiogenesis (84); abnormal developmental vascular remodeling (47); abnormal tumor vascularization (29)
